Organism: Sus scrofa
Source: Gene Ontology annotations
Aspect: molecular function
Evidence codes: IEA electronic annotation

Genes annotated directly (3):
- IGHMBP2 (immunoglobulin mu DNA binding protein 2): enables, IEA
- MOV10: enables, IEA
- UPF1: enables, IEA

GO term: 5'-3' RNA helicase activity
Unwinding of an RNA helix in the 5' to 3' direction, driven by ATP hydrolysis.
Identifier: GO:0032574
Synonyms: 5' to 3' RNA helicase activity; ATP-dependent 5' to 3' RNA helicase activity; ATP-dependent 5'-3' RNA helicase activity
Parent terms: is a RNA helicase activity
